Set: Venous thromboembolism I9 VTE
Species: Homo sapiens
Database: Enrichr library UK Biobank GWAS v1
Set type: genes mapped to variants associated with a trait
Resource: https://www.ukbiobank.ac.uk/tag/gwas/

Genes (26):
- ATP1B1 (ATPase Na+/K+ transporting subunit beta 1)
- FGG (fibrinogen gamma chain)
- TSPAN15 (tetraspanin 15)
- FGA (fibrinogen alpha chain)
- SURF6 (surfeit 6)
- CIBAR2 (CBY1 interacting BAR domain containing 2)
- PTPRJ (protein tyrosine phosphatase receptor type J)
- F11 (coagulation factor XI)
- OR4C12 (olfactory receptor family 4 subfamily C member 12)
- OR4C13 (olfactory receptor family 4 subfamily C member 13)
- LRP4 (LDL receptor related protein 4)
- F5 (coagulation factor V)
- F2 (coagulation factor II, thrombin)
- HS3ST2 (heparan sulfate-glucosamine 3-sulfotransferase 2)
- KCNB2 (potassium voltage-gated channel subfamily B member 2)
- SLC44A2 (solute carrier family 44 member 2 (CTL2 blood group))
- P2RX3 (purinergic receptor P2X 3)
- ADARB2 (adenosine deaminase RNA specific B2 (inactive))
- DGKZ (diacylglycerol kinase zeta)
- PROCR (protein C receptor)
- OR4C46 (olfactory receptor family 4 subfamily C member 46)
- MADD (MAP kinase activating death domain)
- PIGU (phosphatidylinositol glycan anchor biosynthesis class U)
- RASIP1 (Ras interacting protein 1)
- TRIM48 (tripartite motif containing 48)
- TRIM49B (tripartite motif containing 49B)
